# AACAGUC

Organism: Mus musculus
Source: miEAA, miRBase Seed family mature

microRNAs (2):
mmu-miR-132-3p, mmu-miR-212-3p
